GO term: shelterin complex
Species: Sus scrofa
Database: Gene Ontology annotations
Description: A nuclear telomere cap complex that is formed by the association of telomeric ssDNA- and dsDNA-binding proteins with telomeric DNA, and is involved in telomere protection and recruitment of telomerase. The complex is known to contain TERF1, TERF2, POT1, RAP1, TINF2 and ACD in mammalian cells, and Pot1, Tpz1, Rap1, Rif1, Rif2 and Taz1 in Saccharomyces. Taz1 and Rap1 (or their mammalian equivalents) form a dsDNA-binding subcomplex, Pot1 and Tpz1 form an ssDNA-binding subcomplex, and the two subcomplexes are bridged by Poz1, which acts as an effector molecule along with Ccq1.
Identifier: GO:0070187
Synonyms: Pot1 complex; Pot1-Tpz1 complex; telosome
Parent terms: is a nuclear telomere cap complex
Aspect: cellular component
Evidence codes: IBA biological aspect of ancestor; IEA electronic annotation

Genes annotated directly (7):
- ACD (ACD shelterin complex subunit and telomerase recruitment factor): part of, IEA; IBA
- POT1 (protection of telomeres 1): part of, IEA
- TERB1 (telomere repeat binding bouquet formation protein 1): colocalizes with, IEA
- TERF1 (telomeric repeat binding factor 1): part of, IEA
- TERF2 (telomeric repeat binding factor 2): part of, IBA; IEA
- TERF2IP (TERF2 interacting protein): part of, IBA; IEA
- TINF2 (TERF1 interacting nuclear factor 2): part of, IEA; IBA
